Organism: Homo sapiens
Source: Harmonizome dataset Allen Brain Atlas Prenatal Human Brain Tissue Gene Expression Profiles
Set type: tissue
Association: gene-tissue associations by differential expression of gene across tissues
Measurement: gene expression by microarray

High expression (906):
KRTAP9-3, NOX5, SOCS4, HLA-DQB1, SLC22A31, KRTAP3-3, CD84, KRTAP2-3, TEKT5, DNAAF9, IL26, SYNJ2BP, ANKRD36BP1, MAP4, KRTAP5-5, VN1R1, ASTL, YPLR6490, LCE3A, SACK1H, NYX, MCHR2-AS1, SPN, ACIN1, TNS3,
SEPTIN7P2, LOC100129484, SLC13A1, MACC1, KRTAP3-1, PLEKHH1, LINC00334, ZNF22-AS1, KLC4, CCDC150, IFI44L, MIA2, DYNC1LI2, NR0B2, CABLES2, LRRC10, GGA2, ALX3, FTCD, CRIM1, FOXK1, MOGAT2, TRIM56, XIAP, KRT4,
GTSF1, HHIPL2, KRTAP27-1, ITK, GH1, PURA, TMCC1, ESRP1, CLIC3, SPDYE2, LYPD8, FAM107A, BCORP1, ARRDC4, ZBTB11, C3orf49, CCDC17, USP54, SPATA16, HLA-DQB2, CX3CR1, COX6A1, NCR3, TAF3, YEATS2,
RNF148, RPL12, QRFP, CAPN12, TMEM86B, SDCCAG8, TGFA, NPB, METTL8, ASIC3, NAA35, FBXW10B, RELN, PLA2G10, LRRC31, SLC5A11, NPS, GALNT12, POLR1HASP, KRTAP4-5, LOC646938, NFKBIB, SLC6A18, LTBP4, PTX4,
LOC643441, ACY3, IL11, ERCC4, TSBP1, KRTCAP3, TXLNGY, STK32A, KRTAP19-4, PSMC3IP, CCDC191, LY6G6E, PSCA, SMCR8, GCM1, CPN1, SCIN, VPS37A, SPATA31F3, GAST, IRF6, HOXD9, PHF12, CDK11A, LOC440084,
SYNPO, TECTB, GCNT4, RTL5, CLCF1, DEGS2, VTN, GOLGA8EP, ARHGEF33, NAP1L6P, LASP1, MMEL1, KIAA0087, IHO1, RIPK4, CYP24A1, SPPL2C, RFX1, STXBP2, UQCRHP2, FBXW4, TNFRSF25, SERPINA6, LACC1, RAB3IP,
GUCA2B, PPP1R3C, AKAP1, CARD18, MTSS2, KRTAP19-7, IPO9, GAPDH, ACOXL, TAS2R50, TAS2R41, RPL27A, SLC46A1, PLXNC1, FBXW4P1, ZNF160, AHSG, SLCO1B7, KRTAP19-5, GPATCH4, ADAM15, FBXO41, TSTD1, CD300E, ZDHHC8,
DEFB1, RNF19B, ATP8B1, C12orf75, F11, CDK11B, KIF12, SLC4A9, OR1E1, LMOD2, TMEM132E, ATP5F1EP2, TMEM119, SPMIP10, TAPBPL, ZNF536, ZBTB7A, KRTAP4-3, TSR2, KREMEN2, ALPG, OR2T6, CCDC9B, CROCCP3, LOC100129455,
MECP2, PAIP2B, PYDC1, EXTL1, STAG3, OR3A3, TGFB3, DCAF8L2, MCF2L, TMEM125, WWC2-AS2, C5orf46, LOC648771, SPTLC3, NPLOC4, DMRTC2, FBXO10, LPAR5, VAV1, DNM1P46, HBBP1, APOA5, IDS, LGALS7B, MYO5A,
PAQR3, VGLL3, UTY, CCK, PDPR, SEMA6D, UQCRQ, CDX4, EVL, PTPN11, TRIM41, MROH3P, RSPRY1, SH3BGRL, POLE3, KDF1, ZBTB16, SLC8A1, LINC02870, WIF1, TPR, LOC441601, ERBB3, APOL2, LOC388242,
EYA1, EEF1A2, FAM228A, TFCP2L1, VAMP2, PIDD1, POLR2A, LOC79160, NUMBL, NES, KCNH3, RNF43, ZBED11, C14orf132, AP5B1, CIROZ, FTSJ3, LILRB2, FAM161B, NLRP1, HAUS6, ST6GALNAC6, CCT8L2, PCYT1A, RTL3,
TMSB10, SOCS7, C10orf55, TAPT1-AS1, PTGFR, PEDS1-UBE2V1, MGC16142, ALDH8A1, ADGRF4, LOC344593, GATA5, KRTAP5-1, DLX3, LOC100287525, ZBP1, SPANXN5, OIP5-AS1, RNF168, LOC148430, KLHL21, SHC3, N4BP2, KLHL6, INSM2, ADGRF2P,
IGHG2, CDK5R2, GBA3, ESM1, COL17A1, PTPN7, LMOD1, ZNF157, DNHD1, ANKRD22, DDT, CIDEB, VIPR1, BAALC, ISX, HMGA1, NEURL1, BIN2, GP1BB, PIAS2, TXNL4A, EIF5B, RAB11FIP3, RPS2, TCL6,
FRAT2, AQP2, KRTAP19-1, SLC45A3, SH2D1A, STON1, PRR23A, OR4X2, DEFB126, NFAT5, NRIP2, GPR20, HLA-DMA, PIWIL4, ODAD4, OASL, PYY2, AP1M2, CCDC177, NOL6, HTR3A, C1orf162, HTR3C, PIK3R6, CD37,
CIDECP1, SLAMF9, ZNF362, FRMPD3, IL18BP, ARID3C, LGALS7, MAX, SETD3, IGFBP5, DUS1L, BBLN, SPINK1, MOB1B, EVI5, MYOZ3, ELFN2, LINC01588, LOC727930, FBRSL1, LINC00301, SLC6A16, CYP3A4, KRTAP2-1, LINC00472,
TRMT2B, CDA, ARSI, LOC392145, CACNA1I, GRM2, OR8U3, TBC1D29P, TCEAL5, SSC5D, CLDN19, KRTAP10-7, HHLA1, PIERCE2, ACADL, UCN3, BDH1, SLC6A1, MYO1A, CRYBA4, SATB1, PALLD, KLHDC4, LOC642852, CRTAP,
OR6X1, ALX1, CLEC4G, CCL20, GUF1, UTRN, CCDC187, BIK, LOC442572, NDNF, LOC100128364, CYP3A5, MAP4K1, IBA57, RSPH10B, TRIM8, R3HDM4, KRTAP19-2, ZNF726, IFT54, POLRMT, FABP1, LRRC3, SAP18, BTC,
HMGN5, KIRREL3, ZBTB47, NTN5, METTL6, EML6, KRTAP5-2, C6orf132, MAP2, ITGB8, CPLX2, TIPE3, HGFAC, ARL11, PCDHGB6, CCDC144NL, HES2, PIK3C2G, LZIC, GDF7, S100Z, VAMP8, LINC02693, SNX18, ZC3H13,
PCDHA13, CELA1, CAMP, EIF3A, KRTAP10-10, LOC414300, RAI14, TAF15, DDX3Y, DDR2, BRSK1, LCE3E, ORM1, EPPK1, SLC15A3, LOC653513, TRIM64B, CACNG7, LSMEM2, TTC3, ZNF165, ELOVL7, RPL23AP82, HCG26, CHIA,
CDIPTOSP, CLEC1A, KRTAP3-2, SLC22A25, DHTKD1, ZKSCAN8, TMOD4, MAGEB3, PHAF1, TENM3, JAML, DAAM2, FLG2, PCDH11X, VIPR2, MEFV, RHBG, DTX1, NUMA1, FIRRE, TDRD6, DCAF12L2, LOC113230, ANK1, GOLGB1,
C5AR1, CAMK2N1, RNPC3, CASZ1, NDUFS5P7, SMOC2, RPS2P32, SPMAP2, HEPACAM2, PDE3A, GOLGA6L5P, SPINK5, NBPF10, ITLN1, LTBR, FLJ11292, ADH1C, ZNRF2P1, COX7B2, KIF1C, TNXB, SPMIP9, CDRT15P3, UQCRH, GAL3ST2,
TTC16, NHERF4, HNF1A-AS1, ITGA5, MYRIP, CRYAA, YTHDC1, JCHAIN, CCL13, PLGLB1, NDUFS5P2, ASIP, LOC100130264, SPACA6, ADAMTS13, LOC100132658, NFIC, FCRL3, WHAMM, DCAKD, NFATC4, DARS2, MAP3K10, LOC645752, SEMA7A,
PABPC1, MCCC1, SVEP1, FTMT, ABCC12, SPACA3, SELPLG, LCE3B, KRTAP4-8, CATSPERQ, TAFA2, SNX22, C5orf58, DBH, SRPX2, FRMD1, SPON2, GOLGA8J, NT5DC3, SPATA1, LINC02897, MGC16025, ZNF429, ZNF707, CD70,
UCMA, NCBP2, CYP3A7, IL18, AGR2, PLXND1, LIPI, IL1R2, SHANK3, HBQ1, SYP, CALCB, MAN1A2, OR2W5, TLX3, BCAM, DEFB136, AK9, SAMD3, PANX2, ANP32BP1, MNX1-AS1, ZNF641, SAMD1, LINC00158,
PHACTR1, SBF1, ZNF962P, MS4A14, FOXD2, NPY6RP, NPVF, PDE4DIP, SPRR3, SGSM2, LINC00921, HOXB13, CIDEC, MNT, TRIM17, LOC440461, TMSB4XP8, PPM1L, PPP1R16A, ANKRD23, CFAP53, PCDHGA12, LBX1, TRIM10, LOC100131482,
NEXN, RNASE9, MICALL2, NPIPA5, LOC730110, FBXL18, RAB15, WDR43, ZNF85, DUSP8, ANKRD19P, HGC6.3, CD79A, LEMD2, HELB, PANX3, B4GALNT4, SGCA, VARS2, LCLAT1, SH3PXD2A, ITGA11, FILIP1L, IFNLR1, CDC42BPB,
TMC2, RXFP1, TNNC2, PCNX2, GPR17, SETD2, ODAD1, AARD, ANP32B, WDR37, SEPTIN7, ZNF624, MROH2A, MAP1A, SYDE2, SIGLEC15, KIAA1143, GRIPAP1, GPSM1, NPAS3, TRAM2-AS1, VCX, BMP3, P2RY6, OR2AG2,
RAB13, SULT1B1, CARD10, PRRX2, VASH2, PAQR6, TP73, NPIPA3, GABRR1, LOC100131294, ERCC5, PHOX2B, P2RY13, SCGB1D2, B3GNT6, RORC, CCL28, PABPC1P2, ZNF880, PMS2P10, TCEAL3, CD48, MGST3, GLRA3, TRARG1,
OPTN, PMCHL2, HHLA2, ARHGAP4, C8orf74, ZNF117, ZEB1, FASTKD2, PCBP3, COBLL1, DLGAP3, GIGYF2, ADRA1D, ZNF445, PROK1, RWDD1, C10orf95, KRT39, LOC441728, POTEA, NBPF8, R3HDML, EXPH5, PIGL, NPIPB15,
RUSC1-AS1, MGC15885, TDRD10, SPINK6, ZBTB26, ADAMTS17, MAP4K4, ZNF56P, NLRP4, MYH2, VCX2, FTHL17, NXPH4, TRIM58, ZNF141, COL24A1, HAMP, BDKRB2, LOC439951, DNAJC30, PCDHGC4, FOXO1, SMG1, CLDN2, RPSA,
ADRA2C, STK36, PPP1R3F, ZNF730, OSR1, CCDC141, HDAC10, RCVRN, TNNI2, PPP1R3G, HSPB9, KLHL28, OR14I1, ATP5ME, KCTD13, DEAF1, BRF1, SH3KBP1, LENG9, TLR2, HCG9, GABPB2, LCNL1, LRIT2, OTUD6A,
OGA, LOC729683, ADAMTS2, LPIN2, BICDL1, OVOS1P, C20orf141, PLCXD3, TNPO2, ZNF91, PYCARD, SST, CD33, PGF, SERINC4, RPS4Y2, LIME1, AQP7, KRTAP12-1, TBX5, GP1BA, BCL2L2, PMCH, FAM219A, NOPCHAP1,
LOXHD1, AARS2, LILRA1, CD1A, CUBN, KRTAP20-3, RPGRIP1, ZNF326, MYMK, OR5M3, AREL1, MSRA, PCSK4, PARN, FIBCD1, RBM25, FAM215A, TRIP10, TIMM9, SNTN, CDH1, TTC9B, VSTM2A, ORMDL3, CNR2,
GJA4, DIP2A, UNC93B5, PACS2, AKAP14, KCNQ1, RNF126, CAMK2N2, VTI1B, ZNF728, MEX3D, DCBLD1, GTF2H5, KLK11, ZNF813, DNAI1, PPP1R15A, PPP4R1L, MROH7, CACNA1H, LOC100130507, RPL31P11, LOC100131479, RP1L1, SLC4A1,
MRS2, CSDC2, GOLGA6L9, SAMD14, ITGA4, CEP164, RTBDN, LY86, RBBP4P1, KCNJ14, KLF5, FIZ1, CBLL2, HUWE1, ERBB4, HSH2D, KIRREL3-AS3, UNC5D, NKX2-1, SLC14A2, ENTREP3, JPH3, MS4A2, DPRX, HDAC5,
AOC1, MTMR4, CNDP1, LOC642929, OR6Y1, FLJ36848, HCST, CATSPERB, KATNAL1, ZNF737, PIK3R2, DSCR10, ESF1, RAX2, GBP3, LHFPL3, CCDC7, SLC22A1, CIC, OR4A16, SEPTIN12, ERBIN, LOC100288911, GPR183, ZNF704,
OR3A1, LAMP3, LRP3, RAB3B, COX5A, ATP5MC1

Low expression (677):
TAB2, BORCS5, ZNF189, CLDND2, SENP2, TTC4, MTERF2, SNX9, SENP5, TRMT44, THAP7, EXT2, PIK3CB, GLT8D1, LOC100049716, ZDHHC15, MANF, LOC100287728, METTL1, APH1A, MFSD11, DNAJC21, ZNRF3, KIAA0825, DDX19A,
NEURL2, BIN3, ABHD11, RNF8, ZNF672, NUS1, WIPF2, FHIP1B, SLC35F5, PEX3, USP25, SLC9D1, C20orf96, GOLM2, CDS2, ATF6, PSEN1, MRM3, PMS1, ATG101, DPAGT1, MRPL49, NUDT9, ZNF77, ZNF267,
PRELID3B, C10orf88, CDK7, CDC23, CTSL3P, SESN1, MLYCD, RBBP7, DHFR2, ASGR1, SUFU, KHDC1, DNAJB9, LARP4B, C1GALT1C1, C1orf220, DDB2, SCAND2P, SNIP1, KAT5, PICALM, NMNAT1, CCT5, NTPCR, ZNF10,
ELAC1, TMEM203, DHDDS, RFC2, CHIC2, GNPDA1, DBP, OGFOD2, TCTN3, TM2D2, TTF1, TAF6L, FAM114A2, TTLL4, NAA50, SPART, SLC20A2, DNAJB1, LYSET, TIGD2, CTSLP6, NEU1, PPT1, SGMS1, TUBD1,
SRP54, TTLL11, GMCL1, PRKDC, ZKSCAN3, TRDMT1, EXO5, AGPS, OVCA2, CEL, TEX264, S100PBP, CDIN1, UBE3D, ZNF799, OR2L8, ATG14, TMEM185A, CTR9, TMEM41B, ISCA2, SPDYE5, UXS1, TMED2, DNAJC5,
ACTR8, TRIM23, MFSD8, PDSS1, HACE1, SAR1B, ZNF37A, GOLM1, KLHL15, TFCP2, TACO1, AK3, ZNF662, USP30, INPPL1, ARHGAP5-AS1, NSMCE3, TIMM44, SLC38A2, MRPL14, FAABTP, C15orf40, SPTLC1, ZNF507, SLC71A1,
BCAR1, TMEM60, HSD17B7P2, SYT14, NOMO2, ZBTB7B, CLCN7, CORO1C, SEC22C, PRPS2, DIABLO, GTF2IRD1, GON7, CHMP7, METTL23, TPRA1, LAG3, THEMIS2, KHDC1L, GOLGA5, C5orf15, POGLUT1, PRDX3, SLC66A3, CCDC183,
RPUSD2, HARBI1, SMIM15, WDR11, CPN2, ANAPC7, MAP4K3, ENDOV, ENKD1, ZNF211, ACSF3, TMEM217, LARP6, GPN2, CCDC71, LIPA, SSR4P1, TMED1, IMP3, C8orf33, TBL3, NAT14, NOL11, SAXO2, CCDC159,
KDM6A, POLR2D, KPNA1, CCDC93, CCDC87, FOXA2, ARL2BP, CRSP8P, UBA3, CHKA, SORT1, IST1, PRKAB1, TFDP2, GYPE, NEIL2, TSFM, NDUFAF1, EFTUD2, PHF5A, TENT2, MSANTD2, ERI1, TRAF2, SMARCAL1,
AP4M1, FAM95C, CBR1, DBNL, MARS2, ADAT2, TMED10P1, TK2, ZNF322, USP14, GALNT2, CNPY4, ATF1, WDR25, FOXP1, UBE2Q2, SYT9, KXD1, RAB30, CEPT1, NSDHL, INPP5B, NUP210, NSUN6, RIBC1,
MINDY3, NFKBIE, SLC67A2, FNTA, KCTD18, ZNF827, PPAN-P2RY11, TMEM50B, CTNNBL1, VRK3, NOLC1, TMLHE, METAP1D, ALG10, ITPKC, HDDC3, CLDN23, SPCS2, C8orf48, ZNF263, RCC2, UBE2QL1, DNAJC22, HSPA13, ZNF322P1,
TSEN2, TECTA, WDR6, LCN9, SMPD1, GCLM, MAPK8, THNSL2, MOCS3, ZNF394, SEC22B, MANBAL, TMEM181, RRP7BP, MREG, ZW10, SEC23B, TMEM44, IFNGR1, MGAT2, LOC344382, TCN1, PRMT3, XBP1, WEE1,
ARSK, EIF4E, VKORC1L1, COL6A5, BPNT1, LAP3, RRAGA, CLCN2, CAB39, OXSR1, PSMD5, MEN1, ARF4, STYXL1, ZCWPW2, TBP, LMAN2L, HDHD3, RNF166, FASTKD4, KLF10, PWP2, HOXD13, PARS2, MED27,
SP3, CTSO, CDAN1, PLOD3, WBP11P1, HAPSTR1, CASP3, FDXR, ZFYVE1, GNA12, ZNF830, EXOC6B, ST7L, LINC01547, CLN5, AXIN2, ZNF410, SIAH2, NR1H2, BAIAP2L1, SLC2A9, ZNF438, IMMT, TBC1D22A, TUBA1C,
LRRFIP2, VPS33A, ZNF821, ATP6V0A2, TDRP, ZNF804A, ERH, MTRR, NARS1, BRD7, BAG4, OR1D5, CT62, SBDS, UTP18, DOLK, OPN1SW, ZNF222, LRFN1, CPSF4, CCDC126, TXNRD1, FZD3, CPLANE2, GOLPH3,
CBY1, MOSPD2, RRP1, CTSL, SEC61A1, UCKL1, SPRTN, CYB5R4, SLC35B3, WDSUB1, AMDHD2, SCO1, CCNJ, TAP2, CCL27, TTC33, EXOG, EEF1AKMT2, ARAP2, AMFR, C8orf76, LMAN2, CIART, TRNT1, THAP7-AS1,
PELO, DHX36, RXFP4, HCCS, RNF144A, KAT14, SLC30A1, GAB3, METTL2A, DCD, CDKN2AIP, RNF182, ATAD1, USP6, NFS1, PTPN9, SERPINE2, OSBPL2, FFAR2, DDIAS, CLP1, ALG6, SDHAF2, FPGT, GPN1,
FERMT2, CNOT7, DENR, MED28, COG3, LY6S-AS1, DDX47, RIT1, FBXW8, SLC26A1, FSTL3, ASH2L, VPS45, PTX3, CEP72, VPS54, INHBA, TYW2, ARHGEF16, RBBP5, TMEM68, CCDC127, HSPA5, SQLE, BPNT2,
NGLY1, PPT2, PLPBP, EIF3J-DT, PDIA6, GPATCH2, VMP1, ZFP64, TAF11, C17orf75, KMT5A, FN3KRP, ERLIN1, ZNF346, RTCB, UBE2J2, NDUFA10, MRFAP1L1, FBXL20, CRK, EFCAB6, TSEN54, LPL, PEF1, HMGN3-AS1,
NMT2, TMEM41A, ARHGEF19, FLOT1, TRMO, IFT27, MRPL3, GSKIP, FADD, GARIN1A, TMEM196, CAPRIN2, MAGEA1, ANAPC1P1, KLHL7, FBXO7, ZNF70, PIM1, CFAP58, LCOR, TAF7, HIF1AN, TYK2, MIOS, PIGH,
TMX3, NAE1, DNAJA2, SETMAR, CRELD1, DAGLB, RCN3, PHB1, B4GALNT2, MRFAP1, POC5, MTRF1, SNX17, TIMMDC1, THAP1, MIGA1, GORASP2, RUVBL2, ZNF518B, CBY3, DNAAF5, CLK2, LNPK, SLC35B4, UBXN2A,
DTWD1, CYP27C1, UTP6, GTF2E2, ZNF205-AS1, ADAD2, LOC646719, NAA30, FN3K, MPZL1, UCK1, ZNF839, HNRNPKP3, ASPH, UGP2, AMT, DRG1, NIT1, BOD1L2, RNF185, ZNF229, POLR3F, DDX23, SHOC2, HMGCL,
TBCCD1, GEMIN2, AFG3L2, ZNF562, PARP14, TMEM9B, FUBP3, FHL2, CCDC89, IFT38, CDK5RAP1, MFSD1, HPDL, ZNF616, UBAP1, TRMT2A, ARHGEF17, TNFRSF10A, CEP68, UCHL5, PTPN21, TMEM67, ADPGK, HEMK2, BRAT1,
ZNF333, CLDN12, VSTM1, SLC25A28, CTAGE6, TMEM63A, PLCD1, ACAT2, UBAC2, HGSNAT, LOC100133315, BRD7P3, PCYT2, TIGD7, CPSF4L, RIOK1, XPO7, AK4, TLL1, DIPK1B, SMUG1, ALKBH4, YJU2, MORC2, DBR1,
B3GALT4, TLE4, GALNT10, LRP1, CARNS1, CCNDBP1, TM9SF1, BUD13, ANAPC2, TMUB2, MALSU1, ZSCAN12, TSPYL5, KIRREL2, MAPRE1, CHAF1B, FAM90A12, ZNF212, TRRAP, UBE2H, FARP2, SCRN2, SMG9, PACRGL, CNEP1R1,
NOL9, FLYWCH2, ARHGEF10L, SEMA4D, SMAD2, ZMAT5, HEATR1, PRDM16, EED, PIGS, MRGBP, AP3M1, LANCL3, STAT2, MIR100HG, MFAP3L, L3MBTL2, NAALADL1, C3orf38, ZNF2, CERS2, SLC39A1, VWDE, XRRA1, KBTBD4,
RENBP, TUFT1, CLSTN3, SAMD8, COL25A1, SNRPA1, MORF4L1, ASB12, UNC50, ZNF615, NUP42, USP6NL, HSD17B7, ZNF510, DHODH, ZNF564, NCAPD3, ZNF526, FER, XYLT1, GADD45GIP1, DENND5A, EXOSC2, KRABD5, CRYBB2P1,
SDF4, MED12L

Set: layer I of caudal entorhinal cortex
